gga-miR-6660-3p
Gallus gallus, miRDB v6.0

Method: targets predicted by MirTarget, scored from 50 to 100; a score above 80 is most likely real

Predicted targets, score 80 to 90 (61):
- ADAMTS6 (ADAM metallopeptidase with thrombospondin type 1 motif 6)
- ALKBH1 (alkB homolog 1, histone H2A dioxygenase)
- ANKRD17 (ankyrin repeat domain 17)
- BCR (BCR activator of RhoGEF and GTPase)
- BECN1 (beclin 1)
- BHLHE23 (basic helix-loop-helix family member e23)
- BPTF (bromodomain PHD finger transcription factor)
- CCDC6 (coiled-coil domain containing 6)
- CD69L (CD69 molecule like)
- CDKN1C (cyclin dependent kinase inhibitor 1C)
- CERT1 (ceramide transporter 1)
- CLCN1 (chloride voltage-gated channel 1)
- CXCL8 (C-X-C motif chemokine ligand 8)
- DCLK3 (doublecortin like kinase 3)
- DEK (DEK proto-oncogene)
- DPH3P1 (diphthamide biosynthesis 3 pseudogene 1)
- EIF4H (eukaryotic translation initiation factor 4H)
- ENTPD7 (ectonucleoside triphosphate diphosphohydrolase 7)
- ENY2 (ENY2, transcription and export complex 2 subunit)
- FAM184A (family with sequence similarity 184 member A)
- FASTKD1 (FAST kinase domains 1)
- FNIP2 (folliculin interacting protein 2)
- GOLM1 (golgi membrane protein 1)
- GRTP1 (growth hormone regulated TBC protein 1)
- GSPT2 (G1 to S phase transition 2)
- HIVEP1 (human immunodeficiency virus type I enhancer binding protein 1)
- KCNN2 (potassium calcium-activated channel subfamily N member 2)
- LRATD1 (LRAT domain containing 1)
- LRIG3 (leucine rich repeats and immunoglobulin like domains 3)
- LRP4 (LDL receptor related protein 4)
- MGA (MAX dimerization protein MGA)
- MGME1 (mitochondrial genome maintenance exonuclease 1)
- MICU3 (mitochondrial calcium uptake family member 3)
- MYBL1 (MYB proto-oncogene like 1)
- NAT8L (N-acetyltransferase 8 like)
- NPNT (nephronectin)
- NUP214 (nucleoporin 214)
- OTUD6A (OTU deubiquitinase 6A)
- PAK3 (p21 (RAC1) activated kinase 3)
- PGP (phosphoglycolate phosphatase)
- QKI (QKI, KH domain containing RNA binding)
- RTN4 (reticulon 4)
- SARNP (SAP domain containing ribonucleoprotein)
- SERINC5 (serine incorporator 5)
- SFTPA2 (surfactant protein A2)
- SHISA1 (shisa like 1)
- SOCS5 (suppressor of cytokine signaling 5)
- SPOPL (speckle type BTB/POZ protein like)
- STK32C (serine/threonine kinase 32C)
- SUSD2 (sushi domain containing 2)
- SVIL (supervillin)
- TAF12 (TATA-box binding protein associated factor 12)
- TBC1D12 (TBC1 domain family member 12)
- TBC1D8B (TBC1 domain family member 8B)
- TNFRSF25 (TNF receptor superfamily member 25)
- TOX (thymocyte selection associated high mobility group box)
- TRIM59 (tripartite motif containing 59)
- TSPO2 (translocator protein 2)
- TUBA3E (tubulin alpha-3 chain-like)
- TXNRD2 (thioredoxin reductase 2)
- WDFY3 (WD repeat and FYVE domain containing 3)

Predicted targets, score 90 to 100 (19):
- CRAMP1 (cramped chromatin regulator homolog 1)
- VDAC3 (voltage dependent anion channel 3)
- GABRA1 (gamma-aminobutyric acid type A receptor alpha1 subunit)
- MED18 (mediator complex subunit 18)
- BRD3 (bromodomain containing 3)
- COX7A2L (cytochrome c oxidase subunit 7A2 like)
- LOC121106448 (SLIT and NTRK like family member 2)
- SESN1 (sestrin 1)
- TMEM242 (transmembrane protein 242)
- MEGF9 (multiple EGF like domains 9)
- HTR3AL (5-hydroxytryptamine receptor 3A like)
- CAB39L (calcium binding protein 39 like)
- TRIM67 (tripartite motif containing 67)
- FGF7 (fibroblast growth factor 7)
- ACBD3 (acyl-CoA binding domain containing 3)
- PREX2 (phosphatidylinositol-3,4,5-trisphosphate dependent Rac exchange factor 2)
- ANTXR2 (ANTXR cell adhesion molecule 2)
- RDH10 (retinol dehydrogenase 10 (all-trans))
- NEDD1 (NEDD1 gamma-tubulin ring complex targeting factor)

Transcript models since retired from RefSeq, score 80 or more (40):
XM_015279946, NM_204265, XM_015277293, XM_015302418, XM_015275651, XM_015287550, XM_015285152, XM_015284479, XM_015294779, XM_015302414, XM_015275979, XM_004949222, XM_004937871, XM_015277636, XM_004937316, XM_015302422, XM_015284480, XM_015291676, XM_015292502, XM_015285153, XM_015291678, XM_015293637, XM_015284554, XM_015284475, XM_015284477,
XM_015285154, XM_015284478, XM_015289684, XM_015277635, XM_015284482, XM_015275640, XM_015284481, XM_015302424, XM_015289364, XM_015291986, XM_004945080, XM_015277634, XM_015282737, XM_015294037, XM_003642995
